microRNA set: Nup93
Species: Mus musculus
Database: miEAA, miRTarBase mature

microRNAs (6):
mmu-miR-466q, mmu-miR-466f-3p, mmu-miR-669c-3p, mmu-miR-329-3p, mmu-miR-467f, mmu-miR-362-3p
